Organism: Homo sapiens
Source: miEAA, miRBase Seed family mature

microRNAs (2):
hsa-miR-6874-3p, hsa-miR-148b-5p

microRNA set: AGUUCUG
